Organism: Drosophila melanogaster
Source: FlyEnrichr library GO Biological Process GeneRIF Predicted zscore
Set type: genes predicted for the term from their co-expression with genes already linked to it

Genes (47):
Arf1 asrij ball blanks brn CaBP1 Cdc42 CG3251 cpa CycY drk Eb1 eEF1gamma eIF3e EndoGI fs(1)Yb Gcn5 IntS14 Jra Klp61F loco MAPk-Ak2 Mo25 mora mst
ncd Nsun2 pav Pngl PPO3 Prp19 Rab11 Rac1 Rae1 RhoGAP18B scf scra Sec6 Septin2 spi sqh Ssu72 Strica Tbce tsr Txl Vang

Gene set: barbed-end actin filament capping (GO:0051016)
